microRNA set: AADN04002826.1
Species: Gallus gallus
Database: miEAA, miRBase Chromosomes precursor

microRNAs (1):
- gga-mir-6545
